transcription factor TFIIIB complex
Dictyostelium discoideum, Gene Ontology annotations

A transcription factor complex that is involved in regulating transcription from RNA polymerase III (Pol III) promoters. TFIIIB contains the TATA-binding protein (TBP) and two Pol III-specific proteins, B'' and BRF.

Identifier: GO:0000126
Parent terms: is a RNA polymerase III transcription regulator complex
Aspect: cellular component
Evidence codes: IBA biological aspect of ancestor; IDA direct assay

Genes annotated directly (6):
- bdp1 (myb domain-containing protein): part of, IDA PMID:17923679; IBA
- DDB_G0275091 (hypothetical protein): part of, IBA
- tbpA (TATA-binding protein): part of, IDA PMID:17923679
- DDB_G0273231 (hypothetical protein): part of, IBA
- brf1 (TATA box-binding protein-associated factor, RNA polymerase III, subunit 2): part of, IDA PMID:17923679; IBA
- DDB_G0273679 (hypothetical protein): part of, IBA
